Unclassified carbon-nitrogen hydrolases of linear amides (CNHLA-U)
Drosophila melanogaster, FlyBase gene groups

Identifier: FBgg0001343
Parent terms: subgroup of Carbon-nitrogen hydrolases of linear amides (CNHLA)

Members (17):
- Btnd (Biotinidase)
- CDase (Ceramidase)
- CG17065 (uncharacterized protein)
- CG8132 (uncharacterized protein)
- DJ-1alpha (DJ-1alpha)
- dj-1beta (dj-1beta)
- GLS (Glutaminase)
- KFase (Kynurenine formamidase)
- Naam (Nicotinamide amidase)
- Nadsyn (NAD synthetase)
- NitFhit (Nitrilase and fragile histidine triad fusion protein)
- Ntan1 (N-terminal amidohydrolase 1)
- PIG-L (Phosphatidylinositol glycan anchor biosynthesis class L)
- Pngl (PNGase-like)
- pyd3 (pyd3)
- t (tan)
- tun (tungus)
